Organism: Homo sapiens
Source: KEA3, Cheng.PPI library
Content: binding partners compiled by Cheng and colleagues

Interacting proteins (12):
TAF1, VAMP2, SKA2, MYH3, IKBKG, BCL6, GSK3A, KPNA2, HDAC5, DLAT, NUDT3, KPNB1

Kinase: PRKD3 (protein kinase D3)
